Structure: Daapp
Species: Caenorhabditis elegans
Database: WormBase anatomy annotations
Description: Embryonic cell of pedigree Daapp.
Identifier: WBbt:0006435
Parent terms: is a body wall muscle cell from D lineage; is a embryonic cell; is a VML muscle

Genes expressed here (5):
- fkh-2 (Forkhead box protein fkh-2): WBPaper00004461
- hlh-1 (Myoblast determination protein 1 homolog): WBPaper00002044
- pes-1 (Forkhead box protein pes-1): WBPaper00001926
- pha-1 (F-box domain-containing protein;FTH domain-containing protein): WBPaper00002047
- unc-130 (Forkhead box protein unc-130): WBPaper00040986
